Organism: Homo sapiens
Source: miEAA, NPInter mature

microRNAs (7):
hsa-miR-1185-5p, hsa-miR-3165, hsa-miR-323a-3p, hsa-miR-375-3p, hsa-miR-543, hsa-miR-583, hsa-miR-6893-3p

microRNA set: PRR5L
